Disease: human cytomegalovirus infection
Species: Xenopus laevis
Database: Alliance of Genome Resources disease annotations
Description: A viral infectious disease that has material basis in Human betaherpesvirus 5 (Cytomegalovirus humanbeta5).
Identifier: DOID:0080827
Parent terms: is a Cytomegalovirus Infections
Evidence codes: IEA electronic annotation

Associated genes (1):
- ren.S (renin S homeolog): marker via orthology, IEA based on REN (Hsa)
